mismatch repair involved in maintenance of fidelity involved in DNA-dependent DNA replication
Rattus norvegicus, Gene Ontology annotations

A mismatch repair process that corrects errors introduced that ensures the accuracy of DNA replication.

Identifier: GO:0070716
Parent terms: is a mismatch repair; part of DNA-templated DNA replication maintenance of fidelity
Child terms with annotated genes: ribonucleotide excision repair (1)
Aspect: biological process
Evidence codes: ISO sequence orthology

Genes annotated directly (1):
- Mcm9 (minichromosome maintenance 9 homologous recombination repair factor): involved in, ISO

Further genes annotated to more specific terms (1):
- Rnaseh2a (ribonuclease H2, subunit A)
